Phenotype: adhesion: decreased
Species: Saccharomyces cerevisiae S288C
Database: Saccharomyces Genome Database phenotype annotations
Description: Adherence to a substrate in the environment or in a host.

Genes whose perturbation gives this phenotype (12):
- ARO8 (bifunctional 2-aminoadipate transaminase/aromatic-amino-acid:2-oxoglutarate transaminase): null, homozygous diploid, decreased adhesion compared to wt using a plate-wash assay PMID:33852023
- ARO9 (aromatic-amino-acid:2-oxoglutarate transaminase): null, homozygous diploid, decreased adhesion compared to wt using a plate-wash assay PMID:33852023
- BTN2 (Btn2p): null, classical genetics, adhesion to plastic PMID:18554307
- CDC55 (protein phosphatase 2A regulatory subunit CDC55): null, classical genetics, absence of adhesive growth PMID:16721598
- CIS3 (Cis3p): null, classical genetics, reduced in vitro adhesion to cells of enteropathogenic bacteria PMID:22580913
- CWP2 (Cwp2p): null, classical genetics, reduced in vitro adhesion to cells of enteropathogenic bacteria PMID:22580913
- FKS3 (putative 1,3-beta-D-glucan synthase): null, classical genetics, reduced in vitro adhesion to cells of enteropathogenic bacteria PMID:22580913
- FLO11 (Flo11p): null, classical genetics, absence of adhesive growth PMID:16721598
- ISW2 (DNA translocase): null, classical genetics, YPD PMID:17999676
- PIR3 (beta-1,3-glucan linked protein): null, classical genetics, reduced in vitro adhesion to cells of enteropathogenic bacteria PMID:22580913
- RPS26A (40S ribosomal protein eS26 RPS26A): null, classical genetics, absence of adhesive growth PMID:16721598
- SCW4 (putative family 17 glucosidase): null, classical genetics, reduced in vitro adhesion to cells of enteropathogenic bacteria PMID:22580913
